Organism: Candida albicans SC5314
Source: Gene Ontology annotations
Aspect: biological process
Evidence codes: IEA electronic annotation

Genes annotated directly (1):
- RIM15 (protein kinase): acts upstream of or within, IEA

GO term: regulation of mitotic cytokinesis, division site positioning
Any process that modulates the frequency, rate or extent of mitotic cytokinesis, division site positioning.
Identifier: GO:1902472
Synonyms: regulation of mitotic cytokinesis, site selection
Parent terms: is a regulation of mitotic cytokinetic process; is a regulation of cytokinesis, site selection
Regulates: regulates mitotic cytokinesis, division site positioning
